Endothelial cell, Spleen, Breast Cancer
Mus musculus, CellMarker 2.0

Cell Ontology: CL:0000115
Papers: SPARC Is a New Myeloid-Derived Suppressor Cell Marker Licensing Suppressive Activities. Frontiers in immunology 2019 (PMID 31281314)
Tissue: Spleen
Condition: Breast Cancer

Marker genes (1):
- Pecam1 (platelet/endothelial cell adhesion molecule 1): experiment (PMID 31281314)
